GO term: B cell lineage commitment
Species: Homo sapiens
Database: Gene Ontology annotations
Description: The process in which a lymphoid progenitor cell becomes committed to become any type of B cell.
Identifier: GO:0002326
Synonyms: B lymphocyte lineage commitment; B-cell lineage commitment; B-lymphocyte lineage commitment
Parent terms: is a cell fate commitment; part of B cell differentiation
Child terms with annotated genes: B-1 B cell lineage commitment (1)
Aspect: biological process
Evidence codes: IDA direct assay; NAS non-traceable author statement

Genes annotated directly (1):
- TCF3 (transcription factor 3): involved in, NAS PMID:12435739; IDA PMID:15030778

Further genes annotated to more specific terms (1):
SLAMF8
